# positive regulation of protein kinase C signaling

Organism: Gallus gallus
Source: Gene Ontology annotations
Aspect: biological process
Evidence codes: IEA electronic annotation

Any process that increases the frequency, rate, or extent of a series of reactions, mediated by the intracellular serine/threonine kinase protein kinase C, which occurs as a result of a single trigger reaction or compound.

Genes annotated directly (2):
- DGKQ (diacylglycerol kinase theta): involved in, IEA
- EGFR (epidermal growth factor receptor): involved in, IEA

Identifier: GO:0090037
Synonyms: positive regulation of protein kinase C signalling cascade
Parent terms: is a regulation of protein kinase C signaling; is a positive regulation of intracellular signal transduction
Regulates: positively regulates protein kinase C signaling
